Organism: Caenorhabditis elegans
Source: Alliance of Genome Resources disease annotations
Evidence codes: IEA electronic annotation

Associated genes (8):
- gcy-1 (Receptor-type guanylate cyclase gcy-1): implicated via orthology, IEA based on GUCY2D (Hsa), Gucy2e (Mmu)
- gcy-14 (Receptor-type guanylate cyclase gcy-14): implicated via orthology, IEA based on GUCY2D (Hsa), Gucy2e (Mmu)
- gcy-2 (pseudo): implicated via orthology, IEA based on GUCY2D (Hsa), Gucy2e (Mmu)
- gcy-20 (Receptor-type guanylate cyclase gcy-20): implicated via orthology, IEA based on GUCY2D (Hsa), Gucy2e (Mmu)
- gcy-22 (Receptor-type guanylate cyclase gcy-22): implicated via orthology, IEA based on GUCY2D (Hsa), Gucy2e (Mmu)
- gcy-27 (Receptor-type guanylate cyclase gcy-27): implicated via orthology, IEA based on GUCY2D (Hsa), Gucy2e (Mmu)
- gcy-3 (Guanylate cyclase;Receptor-type guanylate cyclase gcy-3): implicated via orthology, IEA based on GUCY2D (Hsa), Gucy2e (Mmu)
- odr-1 (guanylate cyclase): implicated via orthology, IEA based on GUCY2D (Hsa), Gucy2e (Mmu)

Disease: Leber congenital amaurosis 1
A Leber congenital amaurosis characterized by severe cone-rod dystrophy with photophobia, high hyperopia, and poor but stable vision with no visual improvement and that has material basis in mutation in the GUCY2D gene on chromosome 17p13.
Identifier: DOID:0110078
Synonyms: amaurosis congenita of Leber I; amaurosis congenita of Leber, type 1; CRB; LCA1; Leber congenital amaurosis, type 1
Parent terms: is a autosomal recessive disease; is a Leber congenital amaurosis
